Organism: Danio rerio
Source: Alliance of Genome Resources disease annotations
Evidence codes: IEA electronic annotation

Associated genes (1):
- col11a2 (collagen, type XI, alpha 2): implicated via orthology, IEA based on COL11A2 (Hsa), Col11a2 (Mmu)

Disease: autosomal dominant nonsyndromic deafness 13
An autosomal dominant nonsyndromic deafness that is characterized by postlingual onset in the second decade of life with mid-frequency hearing loss and has material basis in mutation in the COL11A2 gene on chromosome 6p21.
Identifier: DOID:0110545
Synonyms: autosomal dominant deafness 13; AUTOSOMAL DOMINANT NONSYNDROMIC HEARING LOSS 13; DFNA13
Parent terms: is a autosomal dominant nonsyndromic deafness
